Structure: dorsal tegmental nucleus
Species: Danio rerio
Database: Alliance of Genome Resources curated wild-type expression
Description: Tegmental nucleus that is immediately adjacent to the nucleus lateralis valvulae (NLV).  This nucleus is sometimes considered part of the NLV but the cells are more densely packed.  The nucleus extends rostrally into the mesencephalon.
Identifier: ZFA:0000346
Synonyms: nucleus tegmentalis dorsalis
Parent terms: is a tegmental nucleus; part of tegmentum
Aspect: zebrafish anatomy

Genes expressed here (21):
- alcama (activated leukocyte cell adhesion molecule a): (Adult, RNA in situ) PMID:19371731
- cxcl12a (C-X-C motif chemokine ligand 12a): (Adult, RNA in situ) PMID:21031556
- fgf19 (fibroblast growth factor 19): (Pharyngula:Prim-5, RNA in situ) PMID:16256099
- gdnfa (glial cell derived neurotrophic factor a): (Adult, RNA in situ) PMID:18072082; (Adult, immunohistochemistry) PMID:18072082
- gfod1 (Gfo/Idh/MocA-like oxidoreductase domain containing 1): (Adult, RNA in situ) PMID:32197942
- gfod2 (Gfo/Idh/MocA-like oxidoreductase domain containing 2): (Adult, RNA in situ) PMID:32197942
- grm8a (glutamate metabotropic receptor 8a): (Adult, RNA in situ) PMID:35769333
- grm8b (glutamate metabotropic receptor 8b): (Adult, RNA in situ) PMID:35769333
- htr1aa (5-hydroxytryptamine receptor 1A a): (Adult, RNA in situ) PMID:18839395
- nes (nestin): (Larval:Days 21-29, RNA in situ) PMID:17651502
- nr4a2b (nuclear receptor subfamily 4, group A, member 2b): (Pharyngula:Prim-15, RNA in situ) PMID:18822380
- pcdh17 (protocadherin 17): (Adult, RNA in situ) PMID:25612302
- pcdh19 (protocadherin 19): (Adult, RNA in situ) PMID:25612302
- prl2 (prolactin 2): (Adult, RNA in situ) PMID:19584915; (Adult, immunohistochemistry) PMID:19584915
- slc2a3a (solute carrier family 2 member 3a): (Adult, RNA in situ) PMID:31507372
- tmtops2a (teleost multiple tissue opsin 2a): (Adult, RNA in situ) PMID:23776409
- tmtops2b (teleost multiple tissue opsin 2b): (Adult, RNA in situ) PMID:23776409
- tmtops3a (teleost multiple tissue opsin 3a): (Adult, RNA in situ) PMID:23776409
- tmtopsb (teleost multiple tissue opsin b): (Adult, RNA in situ) PMID:23776409
- ucn1 (urocortin 1): (Adult, RNA in situ) PMID:17436299
- valopb (vertebrate ancient long opsin b): (Adult, RNA in situ) PMID:23776409
